Organism: Drosophila melanogaster
Source: FlyEnrichr library GO Biological Process 2018
Set type: genes annotated to a Gene Ontology biological process

Genes (17):
14-3-3epsilon, CG9578, Gen, gpp, grp, Hus1-like, lok, mei-41, mof, mus201, mus304, PhKgamma, Rad1, Rad17, RfC4, Set8, timeout

Set: DNA damage checkpoint (GO:0000077)
